TG(24:0/20:3(5Z,8Z,11Z)/20:5(5Z,8Z,11Z,14Z,17Z))
Homo sapiens, Harmonizome dataset HMDB Metabolites of Enzymes

Link: http://www.hmdb.ca/metabolites/HMDB47313
Set type: metabolite
Association: protein-metabolite associations by manual literature curation
Measurement: association by literature curation

Genes (34):
APOE APOC3 MOGAT2 MTTP PNPLA4 SLC27A1 LIPG CEL PLB1 DGAT2 CPT1B LIPC APOA4 PNLIPRP2 DGAT1 CETP MGLL LPL CES1 CPT2 MOGAT3 APOA5 APOB PNLIP CPT1A
LIPF MOGAT1 CD36 APOA1 LIPE PNPLA3 P4HB LIPA PNLIPRP1
